PD133311
Homo sapiens, Probes & Drugs

Targets (5):
- DRD1 (dopamine receptor D1): cellular pActivity 5.77
- DRD2 (dopamine receptor D2): cellular pActivity 8.42
- DRD3 (dopamine receptor D3): cellular pActivity 7.41
- DRD4 (dopamine receptor D4): cellular pActivity 8.25
- HTR2A (5-hydroxytryptamine receptor 2A): cellular pActivity 8.25
